gene conversion at mating-type locus
Candida albicans SC5314, Gene Ontology annotations

The conversion of the mating-type locus from one allele to another resulting from the recombinational repair of a site-specific double-strand break at the mating-type locus with information from a silent donor sequence. There is no reciprocal exchange of information because the mating-type locus copies information from the donor sequence and the donor sequence remains unchanged.

Identifier: GO:0007534
Synonyms: strand invasion involved in gene conversion at mating-type locus
Parent terms: is a mitotic recombination; is a gene conversion; part of mating type switching
Aspect: biological process
Evidence codes: IEA electronic annotation

Genes annotated directly: acts upstream of or within, IEA (8):
MSH2, MSH3, POL1, RAD1, RAD10, RAD50, RAD52, YBL053
